# growth hormone-releasing hormone activity

Organism: Canis lupus familiaris
Source: Gene Ontology annotations
Aspect: molecular function
Evidence codes: IBA biological aspect of ancestor; IEA electronic annotation; ISS sequence or structural similarity

The action characteristic of growth hormone-releasing hormone, any of a family of peptide hormones that act on the anterior pituitary to stimulate the secretion of growth hormone and exert a trophic effect on the gland.

Genes annotated directly (2):
- GHRH (growth hormone releasing hormone): enables, IBA; IEA
- GHRL (ghrelin and obestatin prepropeptide): enables, IEA; ISS; IBA

Identifier: GO:0016608
Synonyms: GHRF activity; GHRH activity
Parent terms: is a hormone activity
